# hsa-miR-19b-3p (part 3 of 3)

Organism: Homo sapiens
Source: DIANA-TarBase v9

Targets supported by HITS-CLIP, PAR-CLIP, continued:
IK, IKZF1, IL17RD, IL2RB, IL6R, IL6ST, ILF2, ILRUN, IMPA1, INF2, ING2, ING3, INHBB, INO80D, INPP5K, INPPL1, INSIG1, INSIG2, INSR, INTS14, INTU, IP6K1, IP6K2, IPCEF1, IPO5,
IPO7, IPPK, IQGAP3, IRAK4, IREB2, IRF6, IRGQ, IRS1, IRS2, ITGA5, ITGA6, ITGB1BP1, ITGB5, ITGB8, ITM2B, ITM2C, ITPR1, ITPR3, ITPRID2, ITSN2, JADE1, JAZF1, JDP2, JKAMP, JMJD6,
JPT2, JTB, JUND, JUP, KANSL1, KANSL1L, KARS1, KAT6A, KAT7, KATNAL1, KATNBL1, KBTBD2, KBTBD7, KBTBD8, KCMF1, KCNH1, KCNH5, KCNJ2, KCNQ5, KCTD10, KCTD12, KCTD13, KCTD20, KCTD3, KCTD5,
KDELR1, KDM5A, KDM5B, KDM5C, KDM6A, KDM6B, KDM7A, KDSR, KGD4, KIAA0040, KIAA0513, KIAA0825, KIAA1191, KIAA1217, KIAA1586, KIAA1671, KIAA1958, KIAA2013, KIF13A, KIF13B, KIF15, KIF18A, KIF1B, KIF20A, KIF23,
KIF2A, KIF2C, KIF5B, KIRREL1, KITLG, KLF10, KLF11, KLF12, KLF2, KLF5, KLF6, KLF7, KLF9, KLHDC10, KLHL11, KLHL14, KLHL20, KLHL3, KLHL36, KMT2B, KMT2D, KMT2E, KMT5B, KNL1, KNSTRN,
KNTC1, KPNA1, KPNA4, KPNA5, KPNB1, KRABD2, KRAS, KRR1, KRT80, KTN1, L3MBTL3, LACTB, LAMA1, LAMA3, LAMB1, LAMB2, LAMC1, LAMP1, LAMP2, LAMTOR1, LANCL1, LAPTM4A, LAPTM4B, LARP1, LARP4,
LARS1, LATS1, LATS2, LCLAT1, LCOR, LCORL, LDAF1, LDAH, LDHA, LDHB, LDLR, LENG8, LEO1, LETM1, LGALS3BP, LGALSL, LIF, LIFR, LIMA1, LIMD2, LIMK2, LIN54, LIN7C, LIN9, LIPA,
LIPG, LIX1L, LLGL2, LLPH, LMAN1, LMBR1, LMBR1L, LMNB1, LMNB2, LMO3, LMO4, LMTK2, LNPEP, LOC112694756, LOC128125822, LONP2, LPAR1, LPCAT1, LPGAT1, LPP, LPXN, LRATD2, LRCH1, LRCH3, LRIF1,
LRIG2, LRIG3, LRP1, LRP10, LRP11, LRP12, LRP5, LRP6, LRP8, LRRC1, LRRC40, LRRC41, LRRC42, LRRC58, LRRC59, LRRC7, LRRC8A, LRRC8B, LRRC8D, LRRK2, LSM11, LSM14A, LSM4, LSM8, LTA4H,
LTBP1, LTN1, LUM, LUZP1, LYPLA1, LYSMD2, LYSMD3, LZIC, LZTS2, M6PR, MACF1, MACIR, MACO1, MACROH2A1, MAD2L1, MAEA, MAFB, MAFF, MAGT1, MAIP1, MAL2, MAML1, MAML3, MAP1B, MAP1S,
MAP3K1, MAP3K10, MAP3K14, MAP3K2, MAP3K20, MAP3K3, MAP3K4, MAP3K5, MAP4K3, MAP4K4, MAP4K5, MAP7D2, MAP9, MAPK1, MAPK14, MAPK1IP1L, MAPK6, MAPK8, MAPKAP1, MAPKAPK2, MAPKBP1, MAPRE2, MAPRE3, MARCHF1, MARCHF5,
MARCHF6, MARCHF7, MARCKS, MARCKSL1, MARF1, MARK2, MARVELD1, MARVELD2, MAST2, MASTL, MAT2A, MAT2B, MATCAP2, MATK, MAVS, MAZ, MB21D2, MBD2, MBD5, MBD6, MBNL1, MBNL3, MBOAT1, MBOAT7, MBTPS2,
MCC, MCM2, MCM3, MCM3AP, MCM4, MCM6, MCMBP, MCOLN3, MCPH1, MDC1, MDFIC, MDM4, MDN1, ME2, MEAF6, MED1, MED12, MED13, MED14, MED17, MED18, MED19, MED31, MED7, MEF2A,
MEF2D, MEGF9, MEIS3, METAP2, METTL16, METTL3, MEX3C, MEX3D, MFAP1, MFF, MFSD11, MGAT2, MGAT4A, MGAT4B, MGAT5, MICAL2, MID1IP1, MIDEAS, MIDN, MIER1, MIGA1, MIGA2, MINK1, MINPP1, MIS18BP1,
MKLN1, MKRN1, MLH1, MLLT1, MLLT10, MLLT6, MMD, MMGT1, MMUT, MOAP1, MOB4, MOCOS, MOCS3, MON1B, MORC2, MORF4L1, MORF4L2, MOSMO, MOSPD2, MPC2, MPHOSPH9, MPRIP, MPZL1, MRFAP1L1, MRPL17,
MRPL19, MRPL27, MRPL30, MRPL35, MRPL44, MRPL47, MRPL9, MRPS11, MRPS18B, MRPS21, MRPS23, MRPS35, MRRF, MSANTD4, MSANTD7, MSH4, MSH6, MSI2, MSL2, MSMO1, MSN, MTA2, MTA3, MTCH1, MTDH,
MTERF3, MTF2, MTLN, MTMR12, MTMR4, MTMR6, MTMR9, MTPN, MTREX, MTRF1, MTRR, MTURN, MTUS1, MTX3, MXD1, MYADM, MYBBP1A, MYBL1, MYC, MYCBP, MYD88, MYH9, MYL12B, MYL6, MYO10,
MYO18A, MYO5A, MYO9B, MYOF, MYPOP, MYRIP, MYSM1, MZT1, N4BP2L2, NAA10, NAA15, NAA30, NAA50, NAALADL2, NAB1, NACC1, NACC2, NADK, NAP1L1, NAP1L2, NAPEPLD, NAT10, NAV1, NAXD, NBN,
NBR1, NCAPG, NCAPG2, NCK1, NCKIPSD, NCOA1, NCOA2, NCOA3, NCOA6, NDUFA10, NDUFA7, NDUFAF6, NDUFB5, NDUFC2, NDUFS1, NDUFV1, NECAP1, NECTIN2, NEDD9, NEK2, NEK4, NEK7, NEK9, NEMP1, NEO1,
NETO2, NEURL4, NEXMIF, NF1, NFAT5, NFATC2IP, NFATC3, NFIA, NFIC, NFIL3, NFIX, NFKB1, NFX1, NFYB, NFYC, NHERF1, NHLRC3, NIBAN2, NIPA2, NIPBL, NIPSNAP1, NISCH, NIT1, NKAPD1, NKX3-1,
NLE1, NLRC5, NME1, NNT, NOB1, NOC3L, NOL8, NONO, NOP14, NOTCH2, NOTCH3, NPFFR2, NPHP3, NPLOC4, NPM1, NPTX1, NR1D1, NR2C2, NR3C1, NR4A2, NR6A1, NRAS, NRBF2, NRBP1, NRDC,
NRIP1, NRP1, NRP2, NSD1, NSD2, NSD3, NSMAF, NSMCE1, NSMCE2, NSMCE3, NSUN3, NSUN5, NTN1, NUAK2, NUB1, NUDCD3, NUDT12, NUDT4, NUF2, NUP133, NUP155, NUP160, NUP205, NUP210, NUP35,
NUP50, NUP62, NUP93, NUP98, NUS1, NXF1, OAS2, OAS3, ODC1, ODF2, OGA, OGFRL1, ONECUT2, ORC2, OSBPL10, OSBPL9, OSGEPL1, OTOGL, OTUB1, OTUD1, OTUD3, OTUD6B, OTUD7B, OXA1L, OXR1,
OXSR1, PABPC3, PABPC4L, PABPN1, PACS2, PACSIN1, PAFAH1B2, PAFAH1B3, PAICS, PAK2, PALB2, PALLD, PALM2AKAP2, PALS1, PAN3, PANK1, PANK2, PAPOLA, PARK7, PARP14, PARVA, PAX9, PAXIP1, PBK, PBX3,
PCDH17, PCDH18, PCDH19, PCDH7, PCDHA5, PCDHA9, PCDHGB6, PCGF3, PCGF5, PCID2, PCM1, PCMT1, PCNA, PCNX1, PCNX2, PCNX3, PCNX4, PCYOX1, PDCD1LG2, PDE10A, PDE12, PDE3A, PDE4B, PDE4D, PDE5A,
PDE7A, PDE8A, PDGFRA, PDHA1, PDHB, PDIA4, PDIA6, PDIK1L, PDPK1, PDPR, PDRG1, PDS5A, PDS5B, PDSS2, PDZD8, PEDS1-UBE2V1, PEF1, PEG10, PELI1, PELO, PER1, PEX11B, PEX13, PEX26, PEX5L,
PFDN4, PFKFB3, PFKM, PGAM1, PGK1, PGM2L1, PGPEP1, PHACTR4, PHAX, PHF11, PHF13, PHF14, PHF3, PHF6, PHIP, PHLDA1, PHLDA3, PHLPP2, PHTF2, PI15, PI4K2A, PIAS1, PIAS3, PIAS4, PICALM,
PIGA, PIGS, PIGW, PIGZ, PIK3AP1, PIK3CB, PIP4P2, PIP5K1A, PITX1, PJA2, PKDCC, PKM, PKN2, PKNOX1, PLA2G12A, PLAG1, PLAGL2, PLAU, PLCL1, PLD6, PLEC, PLEKHA1, PLEKHA2, PLEKHA3, PLEKHA5,
PLEKHA6, PLEKHF2, PLEKHH1, PLEKHM3, PLIN3, PLK4, PLOD1, PLPP1, PLPP5, PLXNA1, PLXNA4, PLXNC1, PLXND1, PMAIP1, PMEPA1, PML, PMPCA, PMS2, PNN, PNP, PNPLA6, PNPO, PNRC1, POC1B-GALNT4, POGK,
POGLUT3, POLE, POLE3, POLR1A, POLR2K, POLR3C, POLR3E, POLR3G, POMGNT2, POMK, POMP, POMT2, PON2, POP7, POSTN, PPA2, PPARA, PPARD, PPFIBP1, PPIB, PPIF, PPIL1, PPM1A, PPM1E, PPM1G,
PPM1K, PPP1CB, PPP1CC, PPP1R10, PPP1R12A, PPP1R18, PPP1R3B, PPP1R3C, PPP1R9A, PPP1R9B, PPP2CA, PPP2R1A, PPP2R1B, PPP2R2A, PPP2R2C, PPP2R2D, PPP2R3A, PPP2R5A, PPP2R5C, PPP2R5D, PPP2R5E, PPP3CA, PPP3CB, PPP4R1, PPP4R2,
PPP4R3A, PPP6R1, PPP6R2, PPP6R3, PPT1, PRC1, PRDM1, PRDM2, PRDM4, PRDX6, PRELID3B, PREX1, PRICKLE2, PRKAB2, PRKAG1, PRKAR1A, PRKCE, PRKRA, PRKX, PRMT5, PRNP, PROM2, PROSER1, PROSER3, PRP4K,
PRPF18, PRPF19, PRPF4, PRPF40A, PRR11, PRR12, PRR14L, PRRC1, PRRC2C, PRTG, PRUNE2, PSEN1, PSIP1, PSMA2, PSMA4, PSMA6, PSMB1, PSMB4, PSMB6, PSMB7, PSMC2, PSMC4, PSMD1, PSMD10, PSMD11,
PSMD12, PSMD13, PSMD6, PSMD9, PSME3, PSME4, PSMG2, PTAR1, PTBP1, PTBP2, PTBP3, PTCD3, PTCH1, PTCHD1, PTDSS1, PTGFRN, PTGS2, PTK2, PTK2B, PTP4A2, PTPA, PTPMT1, PTPN11, PTPN12, PTPN14,
PTPN21, PTPN4, PTPRB, PTPRD, PTPRF, PTPRG, PTPRJ, PTTG1, PTTG1IP, PUM1, PUM2, PURA, PURB, PUS3, PWWP2A, PXDN, PXK, PXN, PXYLP1, QKI, QNG1, QRICH1, QSER1, QTMAN, R3HDM2,
R3HDM4, RAB10, RAB11FIP1, RAB11FIP4, RAB1A, RAB23, RAB2A, RAB2B, RAB31, RAB34, RAB3B, RAB3C, RAB3GAP1, RAB3GAP2, RAB40B, RAB40C, RAB4A, RAB5A, RAB5B, RAB5C, RAB7A, RAB8A, RAB8B, RABGAP1, RABL3,
RAC1, RACGAP1, RAD21, RAD23B, RAD50, RAE1, RAF1, RALBP1, RALGAPB, RALGPS1, RALGPS2, RANBP2, RANBP6, RANBP9, RANGAP1, RAP1B, RAP2B, RAP2C, RAPGEF2, RAPGEF6, RAPH1, RARA, RASA2, RASAL2, RASSF2,
RASSF8, RB1CC1, RBAK, RBBP5, RBBP6, RBFA, RBFOX2, RBFOX3, RBL1, RBM12, RBM12B, RBM14, RBM18, RBM19, RBM25, RBM26, RBM27, RBM38, RBM47, RBM5, RBM8A, RBMS2, RBPJ, RBSN, RC3H1,
RC3H2, RCAN3, RCBTB1, RCC2, RCHY1, RCOR1, RDX, RECK, RECQL, REL, RELCH, REST, RETREG3, REV1, REV3L, REXO1, RFC1, RFC4, RFFL, RFTN1, RFWD3, RFX1, RFX7, RGL1, RGMB,
RGP1, RGS1, RHBDF2, RHOB, RHOT1, RIC8B, RIF1, RIMOC1, RIN2, RIOK2, RIOX2, RLF, RLIM, RMI1, RMND5A, RNASEK, RNASEL, RNF10, RNF114, RNF13, RNF138, RNF145, RNF167, RNF168, RNF19A,
RNF213, RNF217, RNF220, RNF24, RNF25, RNF4, RNF44, RNFT1, RNGTT, RNMT, RNPS1, RO60, ROCK2, ROR1, RORA, RORB, RPA2, RPAP2, RPF1, RPL37A, RPL4, RPL7L1, RPN1, RPN2, RPP14,
RPRD1A, RPRD2, RPS5, RPS6KA2, RPS6KB1, RRAGA, RRAGD, RREB1, RRM1, RRM2, RRM2B, RRN3, RRP12, RSBN1, RSBN1L, RSPRY1, RSRC2, RSRP1, RTCA, RTKN2, RTL5, RTL6, RTL8C, RTN4RL1, RTRAF,
RUNX3, RUSF1, RUVBL1, RWDD3, RXRA, RYR3, S100A10, S100A6, SACK1D, SACM1L, SACS, SALL3, SALL4, SAMD12, SAMD4A, SAMD4B, SAMD8, SAMTOR, SAP130, SAP30L, SAR1A, SARAF, SARS1, SASH1, SATB1,
SATB2, SBDS, SBF2, SC5D, SCAF11, SCAF8, SCAI, SCAMP1, SCARB2, SCD, SCD5, SCML1, SCML2, SCN1B, SCN2A, SCRIB, SCYL1, SCYL2, SDAD1, SDC1, SDC4, SDE2, SDHA, SDHB, SDHC,
SDR16C5, SEC11A, SEC11C, SEC13, SEC14L1, SEC16A, SEC23A, SEC24A, SEC24C, SEC24D, SEC31A, SEC61A1, SEC61B, SEC62, SECISBP2, SELENOK, SEMA6A, SEMA6B, SENP1, SENP2, SEPHS2, SEPTIN10, SERINC1, SERINC3, SERINC5,
SERP1, SERPINB1, SERPINH1, SERTAD3, SESN1, SESN2, SESN3, SESTD1, SETBP1, SETD1B, SETD7, SETDB1, SETX, SF1, SF3A2, SF3B1, SF3B3, SFMBT1, SGK1, SGMS1, SGTA, SH2B3, SH2D4A, SH3BGRL, SH3BP4,
SH3GLB1, SH3PXD2A, SH3RF1, SHANK2, SHC1, SHMT1, SHOC2, SHPRH, SHROOM2, SIAH1, SIDT2, SIK3, SIKE1, SIN3A, SIN3B, SINHCAF, SIPA1L1, SIPA1L2, SIRT1, SIRT5, SIX4, SKA2, SKI, SKP1, SKP2,
SLAIN1, SLBP, SLC10A3, SLC10A7, SLC11A2, SLC12A6, SLC12A7, SLC16A10, SLC16A14, SLC16A7, SLC17A6, SLC19A2, SLC1A5, SLC20A1, SLC24A2, SLC25A3, SLC25A32, SLC25A36, SLC25A40, SLC25A44, SLC25A46, SLC27A1, SLC29A1, SLC2A13, SLC30A1,
SLC30A5, SLC30A6, SLC30A7, SLC31A1, SLC35A2, SLC35A5, SLC35B2, SLC35E1, SLC35F1, SLC36A4, SLC37A1, SLC38A1, SLC39A10, SLC39A14, SLC39A6, SLC39A9, SLC41A2, SLC43A2, SLC44A1, SLC44A2, SLC46A1, SLC4A7, SLC4A8, SLC5A3, SLC67A2,
SLC68A1, SLC6A1, SLC6A11, SLC6A15, SLC6A8, SLC6A9, SLC71A1, SLC7A1, SLC7A11, SLC7A6, SLC8A1, SLC9A1, SLC9A7, SLC9A9, SLCO3A1, SLF1, SLF2, SLIRP, SLITRK1, SLITRK2, SLK, SLMAP, SMAD2, SMAD3, SMAD4,
SMAD5, SMAP1, SMARCA1, SMARCA2, SMARCC1, SMARCD1, SMC1A, SMC3, SMC4, SMG5, SMG7, SMIM13, SMIM17, SMIM7, SMN2, SMURF1, SNAP23, SNAP29, SNAPIN, SND1, SNIP1, SNRNP200, SNRPA, SNRPB2, SNTB1,
SNTB2, SNX13, SNX16, SNX17, SNX18, SNX19, SNX2, SNX25, SNX30, SOAT1, SOBP, SOCS3, SOCS5, SOCS7, SON, SORL1, SOS1, SOX11, SOX12, SOX9, SP3, SPARC, SPART, SPATA13, SPATS2L,
SPCS3, SPEN, SPG11, SPIDR, SPIN4, SPOP, SPOPL, SPRED1, SPRED2, SPRING1, SPRY2, SPRYD3, SPRYD4, SPTBN1, SPTLC2, SPTSSA, SPTY2D1, SQSTM1, SRC, SRCAP, SREK1, SRPK1, SRPRA, SRPRB, SRRD,
SRRM2, SRRT, SRSF1, SRSF10, SRSF11, SRSF2, SRSF4, SRSF7, SSB, SSBP2, SSBP3, SSH2, SSX2IP, ST3GAL1, ST3GAL6, ST6GALNAC6, ST7, ST8SIA4, STAM2, STARD13, STARD3NL, STARD4, STARD7, STAT1, STAT5B,
STAU1, STAU2, STC2, STEAP2, STEAP3, STIL, STIM2, STIMATE, STING1, STIP1, STK24, STK26, STK3, STK35, STK38, STK39, STK4, STK40, STRAP, STRBP, STT3A, STX16, STX1B, STXBP5L, SUCO,
SUMO2, SUN1, SUPT16H, SUPT6H, SUSD6, SUV39H1, SV2A, SYAP1, SYNCRIP, SYNGAP1, SYNJ1, SYNJ2BP, SYNM, SYNRG, SYPL1, SYT1, SYT11, SYT4, TAB2, TACC1, TACC2, TACSTD2, TADA2A, TAF2, TAF3,
TAF5, TANC1, TANC2, TAOK2, TAP2, TARDBP, TASOR2, TATDN2, TBC1D10B, TBC1D13, TBC1D22A, TBC1D22B, TBC1D24, TBCB, TBCC, TBCD, TBCEL, TBL1X, TBL1XR1, TBP, TBPL1, TBR1, TBX2, TBX3, TCAF1,
TCAIM, TCEA1, TCEA2, TCEAL1, TCERG1, TCF4, TCF7L1, TCF7L2, TCIM, TCTN3, TEAD1, TEAD2, TEAD3, TENT2, TENT4A, TENT4B, TENT5B, TENT5C, TES, TESK2, TET2, TEX2, TF, TFAM, TFAP4,
TFB1M, TFCP2L1, TFDP1, TFPI, TFRC, TGDS, TGFB2, TGFBR2, TGFBR3, TGFBRAP1, TGIF1, TGIF2, TGOLN2, THNSL1, THOC2, THRAP3, THSD1, THUMPD1, TIA1, TICRR, TIGAR, TIMM17A, TIMM23, TIMM50, TIMP1,
TIMP2, TIPARP, TK2, TKT, TLCD3A, TLK1, TLN1, TLR3, TLR4, TM2D1, TM2D2, TM7SF3, TM9SF3, TMA7, TMBIM1, TMED10, TMED5, TMED8, TMED9, TMEM109, TMEM11, TMEM117, TMEM131L, TMEM132A, TMEM135,
TMEM165, TMEM167B, TMEM168, TMEM170B, TMEM179B, TMEM184B, TMEM192, TMEM201, TMEM248, TMEM250, TMEM254, TMEM33, TMEM39A, TMEM45A, TMEM59, TMEM64, TMEM9B, TMPO, TMPPE, TMX1, TNFAIP2, TNFRSF10B, TNFRSF1A, TNFRSF21, TNIP1,
TNPO2, TNRC6C, TNS3, TOB1, TOB2, TOGARAM1, TOM1L2, TOMM20, TOMM34, TOMM40L, TOMM6, TOP1, TOP1MT, TOP2A, TOP3A, TOPBP1, TOR1AIP2, TP53INP1, TPCN1, TPD52L2, TPP2, TPPP, TPR, TPX2, TRA2B,
TRAF5, TRAK2, TRAM1, TRAP1, TRAPPC13, TRAPPC4, TRAPPC8, TRERF1, TRIM2, TRIM23, TRIM24, TRIM25, TRIM28, TRIM3, TRIM32, TRIM37, TRIM39, TRIM47, TRIOBP, TRIP10, TRIP11, TRIP12, TRIQK, TRMT1, TRMT10C,
TRMT13, TRPC1, TRPM4, TRPM7, TRPS1, TRRAP, TSC1, TSC22D1, TSC22D2, TSC22D3, TSHZ1, TSHZ2, TSLIG3A, TSLIG3C, TSPAN14, TSPAN9, TSPYL1, TSPYL2, TSPYL5, TSR1, TSTD2, TTC14, TTC17, TTC19, TTC3,
TTI1, TTK, TTL, TTLL12, TTLL5, TTYH3, TUBA1A, TUBB, TUBGCP2, TUBGCP3, TUBGCP4, TUT4, TVP23B, TWF1, TXLNA, TXNDC12, TXNDC5, TXNL4B, TXNRD1, TYK2, TYW3, U2AF2, U2SURP, UAP1, UBA52,
UBAP1, UBAP2L, UBASH3B, UBE2A, UBE2D1, UBE2D3, UBE2E1, UBE2G1, UBE2I, UBE2J1, UBE2N, UBE2R2, UBE2W, UBE2Z, UBE4A, UBE4B, UBN1, UBQLN1, UBQLN2, UBR3, UBR4, UBR7, UBXN2B, UBXN4, UBXN7,
UFL1, UGDH, UGT8, UHMK1, ULK2, UNC45A, UNC50, UPF1, UQCRC1, UQCRFS1, UQCRH, URB1, URI1, USF3, USP1, USP10, USP19, USP2, USP21, USP22, USP30, USP31, USP32, USP34, USP37,
USP38, USP46, USP47, USP5, USP7, USP8, USP9X, USPL1, UST, UTP20, UTP6, UTRN, UTY, UVSSA, VAMP2, VANGL1, VAPA, VAPB, VARS2, VASH1, VASH2, VAV2, VCP, VCPIP1, VEZF1,
VEZT, VHL, VIM, VIRMA, VKORC1L1, VMP1, VPS13C, VPS13D, VPS26A, VPS29, VPS33A, VPS36, VPS39, VPS41, VPS4B, VPS54, VTI1A, VTI1B, WAC, WARS1, WASF1, WASF2, WASHC5, WASL, WBP11,
WBP2, WDFY3, WDR1, WDR20, WDR3, WDR33, WDR44, WDR45B, WDR47, WDR5, WDR62, WEE1, WIPF2, WIPF3, WIPI2, WNK1, WNK3, WNT2B, WNT3, WNT7B, WRN, WRNIP1, WSB1, WTAP, WWC1,
WWC2, WWP2, XBP1, XIAP, XKR8, XPNPEP3, XPO1, XPO5, XPO7, XRN2, YBX3, YEATS2, YES1, YIPF1, YIPF3, YIPF4, YIPF5, YIPF6, YLPM1, YME1L1, YOD1, YPEL2, YTHDC2, YTHDF3, YWHAB,
YWHAG, YWHAH, YWHAQ, YWHAZ, ZBED3, ZBED6, ZBTB10, ZBTB14, ZBTB18, ZBTB2, ZBTB20, ZBTB21, ZBTB25, ZBTB33, ZBTB34, ZBTB37, ZBTB38, ZBTB39, ZBTB4, ZBTB44, ZBTB46, ZBTB47, ZBTB5, ZBTB6, ZBTB7A,
ZBTB7B, ZC3H12C, ZC3H13, ZC3H14, ZC3H4, ZC3H7A, ZC3HAV1, ZC3HAV1L, ZCCHC14, ZCCHC2, ZCCHC24, ZCCHC3, ZCCHC7, ZCCHC8, ZDBF2, ZDHHC17, ZDHHC18, ZDHHC20, ZDHHC3, ZDHHC5, ZDHHC6, ZDHHC9, ZER1, ZFAND5, ZFHX3,
ZFHX4, ZFP1, ZFP14, ZFP28, ZFP36L1, ZFP37, ZFP82, ZFP92, ZFR, ZFX, ZFYVE16, ZFYVE21, ZFYVE26, ZFYVE9, ZHX1, ZKSCAN1, ZKSCAN4, ZKSCAN8, ZMIZ1, ZMIZ2, ZMPSTE24, ZMYM2, ZMYM3, ZMYND8, ZNF10,
ZNF107, ZNF12, ZNF121, ZNF134, ZNF138, ZNF141, ZNF142, ZNF148, ZNF195, ZNF207, ZNF219, ZNF24, ZNF253, ZNF254, ZNF264, ZNF268, ZNF275, ZNF280B, ZNF280C, ZNF281, ZNF287, ZNF292, ZNF3, ZNF316, ZNF329,
ZNF337, ZNF354B, ZNF407, ZNF426, ZNF430, ZNF431, ZNF441, ZNF445, ZNF451, ZNF460, ZNF462, ZNF468, ZNF480, ZNF506, ZNF507, ZNF513, ZNF516, ZNF521, ZNF526, ZNF532, ZNF551, ZNF557, ZNF562, ZNF585B, ZNF597,
ZNF598, ZNF609, ZNF615, ZNF618, ZNF619, ZNF638, ZNF644, ZNF646, ZNF652, ZNF654, ZNF655, ZNF664, ZNF671, ZNF672, ZNF678, ZNF680, ZNF70, ZNF708, ZNF721, ZNF727, ZNF736, ZNF74, ZNF746, ZNF766, ZNF780B,
ZNF791, ZNF804A, ZNF813, ZNF827, ZNF830, ZNF845, ZNF853, ZNF92, ZNFX1, ZNHIT6, ZRANB1, ZSCAN25, ZSWIM6, ZW10, ZWILCH, ZWINT, ZXDA, ZZEF1

Targets supported by HITS-CLIP, PAR-CLIP, qCLASH (239):
ACTN1, ADSS2, AFG3L2, AGPAT5, AKAP12, ALG2, ALG3, ANKRD13C, ANLN, AP4B1, API5, AQR, ARFGEF2, ARHGAP11A, ARHGEF26, ARIH1, ARL8A, ARPP19, ASAP2, ASPH, ATG2B, ATL3, ATP11A, ATP2A2, ATP6V1B2,
AVL9, BAMBI, BAX, BCL2L11, BHLHE40, BLTP3A, BPTF, BRWD3, C6orf62, CACUL1, CALM1, CAMSAP2, CAND1, CASP2, CBX6, CCNB1, CCND1, CCT4, CD164, CDK13, CDK16, CISD1, CLIC4, CLPTM1, CLPX,
COPB1, CPD, DBF4, DCAF13, DCBLD2, DDHD1, DDOST, DENND6A, DEPDC1, DESI2, DHX40, DLG1, DNAJA2, DNAJB14, DPY19L1, DR1, DUSP5, DUSP7, EIF4A1, EIF4A2, EIF4B, EIF4EBP2, EIF4G2, EIF5B, ELL2,
EPHA2, EREG, ERLIN1, ESYT2, FAM91A1, FASN, FBXO28, FJX1, FLNA, FN1, FOSL1, FOSL2, FOXO1, FRMD4A, GABARAPL1, GBP3, GET3, GFPT1, GRSF1, H3-5, HECTD1, HERPUD1, HIPK2, HNRNPA0, HNRNPA2B1,
HNRNPLL, HOMER1, HSP90B1, HSPA8, IGFBP3, IPMK, KDM2A, KIF3A, KPNA6, LGR4, LRBA, MAP2K1, MAP2K3, MAP3K21, MAP3K9, MATN3, METAP1, MINDY2, MLEC, MLXIP, MRPS7, MT-ATP6, MT-CO1, MT-CO2, MT-CO3,
MT-ND4, MT-ND5, MTBP, MTCL1, MTCL2, MYCBP2, MYLIP, NBEAL2, NCKAP1, NHLRC2, NMT2, NOM1, NPAT, NPEPPS, NSA2, NT5E, NUFIP2, PABIR2, PABPC1, PANK3, PDCD6IP, PDIA3, PHAF1, PHF12, PIK3R3,
PIKFYVE, POLR1B, POLR1F, PRKAA1, PRKACB, PRKCI, PRKDC, PRPS1, PSMB2, PTEN, PYGB, RAB18, RABGGTB, RASA1, RASSF3, RAVER2, RBBP9, RBM33, REEP3, RHEBL1, RHOBTB3, RIC1, RNF139, RPL18A, RPL5,
RPLP1, RPS20, RPS23, RRAGC, RRAS2, SACK1G, SERBP1, SETD2, SF3B4, SFT2D2, SHCBP1, SKIL, SLC12A2, SLC35F5, SMARCA5, SMG1, SMPD4, SMU1, SMURF2, SNX5, SPIRE1, SPTLC1, SRGAP1, SS18, SSH1,
STT3B, STX12, TDG, TET3, TGM2, THBS1, TJP1, TMEM209, TMEM62, TMF1, TOR1B, TPP1, TPRG1L, TRAM2, TRAPPC10, TRIB1, TRIO, TUBA1B, TULP4, TXLNG, UBA6, UBE2Q1, UBE3C, UBN2, UGCG,
USP12, USP14, VPS35, VPS37A, VPS37B, VSIG10, WDR48, XPO4, XPO6, XRN1, YTHDF1, YWHAE, ZFP36, ZFP91

Targets supported by HITS-CLIP, qCLASH (108):
ACAT2 ADAMTS9 ADGRB3 AHSA1 AK5 ALDH9A1 ARHGAP33 ARL4D ATAD5 ATP5F1B ATP5F1E ATP6V1G2-DDX39B BRCA1 BRCA2 CABLES1 CAMTA1 CAT CCDC85A CEP170B CFAP263 CNKSR2 COPS3 CTNNAL1 CXCL5 DDB2
DGKH DIAPH3 DOCK6 EEPD1 EFNA5 EHMT1 EIF3A EML4 ENPP1 ENSG00000286001 ENTPD7 EPHB2 FA2H FASTKD2 GAPDH GUCD1 H1-0 H3C2 H4C8 HACL2 HCFC2 HIC1 HIF1AN HMGA2 HMGB2
IGF2R ITPK1 JUN KLHL2 LDB1 LRPPRC LRRK1 MARK3 MEMO1 MFN1 MTMR10 MYB MYCL NCS1 OR6C4 PFN1 PI4KA PIEZO1 PIGT PLK2 PPRC1 PSAT1 PTGR3 RAB12 RAB22A
REEP5 REPS2 RTN3 SACK1H SAT1 SEC22B SEC63 SELENOT SERPINB9 SKIC2 SLC25A23 SMYD5 SNX3 STRN4 SUFU SUGP1 TAF4B TBC1D8B THAP12 TMEM107 TMEM178B TMEM196 TMX3 TMX4 TRAPPC1
TRUB1 TYW1 UBR5 USP25 VMA21 WBP4 ZMYND19 ZNF189

Targets supported by Luciferase Reporter Assay (1):
- E2F1 (E2F transcription factor 1)

Targets supported by Luciferase Reporter Assay, Western Blot (2):
CYP19A1, GCM1

Targets supported by PAR-CLIP (819):
AAR2, ABCA13, ABCB8, ACAA2, ACADM, ACIN1, ACTG1, ADAM19, ADCY7, AEN, AFAP1, AGFG2, AHR, AICDA, AK2, AL590132.1, ALG11, ALKBH4, ALPK3, AMMECR1, ANKEF1, ANKH, ANKRD42, ANO1, ANXA4,
AOC3, AP1G2, AP3M2, APIP, APTX, AQP2, ARFGAP2, ARHGAP45, ARHGEF5, ARL10, ARL5A, ARPC1A, ATF6, ATF7, ATOSA, ATP13A3, ATP5IF1, ATP5MC2, ATP7A, ATXN7-1, AZIN1, B4GALT3, BACH1, BANK1, BASP1,
BCAP29, BCAP31, BCL10, BCL3, BCL9, BEND4, BET1, BIRC5, BLZF1, BNIP1, BNIP3L, BOLA3, BRPF1, BSG, C11orf58, C12orf75, C1orf210, C1orf52, C1QL1, C1QTNF6, C1RL, C22orf46P, C2orf42, C2orf69, C4orf33,
C9orf78, CA13, CA5B, CACNB3, CAD, CASP10, CASP8, CASP8AP2, CAV2, CAVIN1, CBFB, CBLN1, CBLN2, CCDC59, CCNF, CCNL1, CCT6B, CD151, CD226, CD4, CD69, CD82, CD84, CDC14A, CDC16,
CDC42EP1, CDC42EP3, CDK2AP2, CENPP, CENPQ, CENPT, CEP15, CFAP298, CFLAR, CGAS, CGGBP1, CHAF1B, CHAMP1, CHCHD10, CHCHD3, CHEK1, CHFR, CHMP4C, CHRM4, CHST2, CIAO2B, CIAPIN1, CIB1, CIC, CKAP4,
CLDN11, CLDN12, CLDN4, CLDN7, CLN3, CLN5, CLN6, CMPK1, CNTNAP1, COG8, COMMD9, COQ2, COQ9, COTL1, COX7C, CPPED1, CREBZF, CRMP1, CRYGS, CSF2RB, CTSC, CWC15, CXADR, CXCL2, CXCL6,
CYCS, CYP1B1, CYP4F11, CYP4F3, CYSTM1, CYTIP, DAB2, DAP3, DCAF17, DCAF7, DCLRE1A, DCPS, DDRGK1, DDX60, DECR2, DEDD2, DEF8, DHX58, DIPK1A, DIPK2A, DIS3L2, DKC1, DNAJA3, DNAJB4, DNAJC24,
DNAJC9, DOC2B, DONSON, DPH6, DSC3, DSG1, DUSP2, DUSP22, DUSP4, DVL2, E2F2, EBNA1BP2, EDA2R, EGLN3, EIF2AK2, EIF2B5, ELOC, EMILIN2, EMP3, EN2, ENO1, ENOSF1, ENOX2, ENSG00000204422, ENSG00000284512,
ENSG00000285526, ENTR1, EOLA1, EOLA2, ERI1, ERRFI1, ESCO1, ETFBKMT, ETFRF1, ETV4, EXO1, EXOC7, EXOG, EXOSC7, EXPH5, F8, F8A3, FAF2, FAIM2, FAM120C, FAM174A, FAM218A, FAM219A, FAM219B, FAM234A,
FAM241A, FAM50B, FAM53C, FARP2, FARSA, FAS, FASTK, FAXDC2, FBXL3, FBXO31, FDXR, FGFR3, FHL2, FICD, FIGN, FIRRM, FLI1, FMC1, FOXC1, FOXP4, FUNDC1, FYTTD1, G2E3, GAK, GALNT10,
GATB, GCC1, GCH1, GCLC, GCNT1, GCNT2, GDAP1, GINS3, GLP2R, GMPPB, GNPDA1, GOLGA7, GOSR2, GPATCH2, GPR15, GPR157, GRAMD1C, GRAMD4, GRK6, GSE1, GSTP1, GTF2F1, GTF2F2, GTF2I, GTPBP3,
GTSE1, H3-4, HACD4, HAUS8, HBS1L, HDAC2, HDHD2, HEBP1, HEY2, HIST1H3B, HLA-DRA, HMGCR, HNRNPU, HOXA10, HOXA9, HOXB3, HOXB9, HS1BP3, HSBP1, HSD17B4, HSPG2, HYCC1, ICOSLG, IDH3A, IDO1,
IGSF9, IL10RB, IL21R, IL4I1, ILDR1, ILF3, INAVA, INHBA, INTS9, IRF1, IRF2, IRF8, ISG20L2, ITGA3, ITGB1, ITGB2, ITM2A, ITPA, JAGN1, JAK3, JCAD, JCHAIN, JMJD1C, JRK, KAT8,
KBTBD3, KCTD17, KDELR2, KDM4B, KHDRBS1, KICS2, KIF4A, KLF13, KLHDC7A, KLHL28, KLHL33, KLHL7, KLLN, KMO, L3HYPDH, L3MBTL1, LAMA5, LAMTOR5, LDLRAD3, LEPROTL1, LIMD1, LIN28B, LINS1, LMBRD1, LOXL2,
LPIN3, LPL, LRRC47, LRRC8C, LRRFIP1, LSG1, MAGEA3, MAGEB2, MANEAL, MAP2K2, MAP2K7, MAP3K6, MAP4K1, MAX, MBP, MCCC2, MCL1, MCRIP2, MDH2, MECP2, MED21, MED29, MED30, MED6, MED8,
MELTF, MEOX2, MEPCE, METTL13, METTL8, MGST1, MICA, MICOS10, MIEF1, MKI67, MKNK2, MKRN3, MLX, MMS19, MON1A, MORN2, MREG, MRPL10, MRPL28, MRPL34, MRPL41, MRPL49, MRPS25, MRS2, MS4A1,
MSMP, MST1R, MTARC1, MTERF1, MTHFD2L, MTHFS, MTPAP, MTRNR2L1, MUC20, MUC5B, MXD3, MYBL2, MYNN, MYO19, MYO3B, MZB1, N4BP3, NAA11, NAA40, NAA60, NAPA, NCSTN, NDE1, NDEL1, NDUFB10,
NDUFB11, NDUFB2, NDUFC1, NDUFS2, NDUFS3, NECTIN1, NFKBIA, NFKBID, NGRN, NHERF2, NIFK, NIP7, NIPAL1, NKIRAS1, NKIRAS2, NLGN2, NMD3, NOL6, NOL7, NOPCHAP1, NPC1L1, NPRL2, NQO2, NRDE2, NREP,
NRG4, NT5DC2, NUDCD1, NUP42, NUP58, NUPR1, OGG1, ONECUT3, P2RY2, PA2G4, PACC1, PAF1, PAQR7, PARD6B, PARP1, PARP16, PARP6, PARPBP, PASK, PBX1, PCDH10, PCDH15, PCDHB2, PCGF2, PCLAF,
PDCL, PDE4A, PDP1, PDP2, PDZD11, PER2, PERP, PES1, PEX19, PEX5, PFDN2, PFN2, PGAM5, PGBD4, PGCKA1, PHF8, PIK3C2A, PKN1, PLCL2, PLEKHA8, PLEKHB2, PLEKHJ1, PLK1, PLPP3, PNKD,
POFUT1, POGLUT1, POLE4, POLI, POLQ, POLR2A, POLR2F, POLR3K, POMT1, POU2AF1, POU3F2, PPARGC1A, PPCS, PPIE, PPIL2, PPP1R15B, PPP3R1, PPP5C, PRCC, PRCP, PRELID3A, PRKCH, PRPF3, PRSS8, PSMA7,
PSMC3, PSMC3IP, PSMD2, PSMD8, PSMG3, PTCD1, PTMA, PTRHD1, PUF60, PUS7, QPCTL, RAB11FIP5, RAB14, RAB29, RAB5IF, RAD54L2, RAD9A, RAG1, RANBP1, RAP1GAP2, RARS2, RASSF9, RBBP8, RBM3, RBM4,
RBMX, RCC1L, RCL1, RELT, RETREG2, RETSAT, RIPK4, RIPOR2, RNASEH1, RNF123, RNF149, RNF170, RNF187, RNF38, RNF6, RNPEPL1, ROGDI, ROS1, RPF2, RPL15, RPL22, RPL23A, RPL27A, RPL39, RPLP2,
RPS13, RPS24, RPS27L, RPS29, RPS3, RPS4X, RPS4Y1, RTL8A, RTN4, RTN4R, RUNX1, RUNX2, RWDD1, RXFP1, RYK, S1PR1, SACK1F, SAMSN1, SAR1B, SASS6, SAV1, SBF1, SCARB1, SCFD2, SCIMP,
SEC22C, SEC61A2, SELENOI, SEMA3A, SEMA7A, SERPINB5, SERPIND1, SERTAD2, SF3B5, SH2D3C, SH2D4B, SHROOM1, SIVA1, SLC10A4, SLC25A12, SLC25A19, SLC25A25, SLC26A11, SLC35A1, SLC35B4, SLC36A1, SLC39A8, SLC45A3, SLC48A1, SLC60A2,
SLC61A1, SMAP2, SMCO1, SMG9, SMIM15, SMYD2, SNED1, SNRPD1, SNX9, SOD2, SOWAHC, SOX5, SP100, SPCS1, SPHK2, SRA1, SRCIN1, SRGAP2C, SRP14, SRSF6, SSR1, ST3GAL3, STAG2, STAM, STARD9,
STAT5A, STK10, STK11IP, STMN1, STMN3, STMP1, STOX2, STS, SWSAP1, SYNPO, SYT6, SYVN1, SZRD1, TAAR6, TAF1, TAF1C, TAF6, TAF7, TANGO2, TAPBP, TBC1D20, TBCCD1, TBX18, TBX19, TCF20,
TCF25, TCL1A, TEC, TECR, TEF, TENT5A, TEP1, TERF2, TEX15, TFB2M, THAP1, THAP5, THOC6, THUMPD3, TIGD4, TIMM13, TIMM8A, TIPE1, TLR6, TM2D3, TM4SF1, TMBIM6, TMEM115, TMEM156, TMEM161A,
TMEM182, TMEM184A, TMEM42, TMEM52B, TMEM60, TMEM68, TMEM70, TMEM79, TNFRSF11A, TNFRSF12A, TOMM7, TOR4A, TP53I11, TPD52, TPI1, TPM1, TPRA1, TPRKB, TRAM1L1, TRIM22, TRIM26, TRIM4, TRIM52, TRIM59, TRIM65,
TRIM71, TRIT1, TRMT61A, TRNP1, TROAP, TRPC3, TRPC5OS, TUBA1C, TUSC2, TUT1, UBC, UBE2D2, UBL7, UNG, UQCC4, UROD, USP20, USP26, USP51, UTP4, VBP1, VCF1, VDAC2, VDR, VGLL4,
VMA12, VPS25, VPS26C, VRK1, VSIG10L, WDR19, WDR77, WDR82, WDR90, WNT10A, XRRA1, XYLT2, YY1AP1, ZBED5, ZBTB40, ZEB1, ZFAT, ZGRF1, ZNF124, ZNF197, ZNF2, ZNF22, ZNF223, ZNF227, ZNF250,
ZNF26, ZNF273, ZNF283, ZNF320, ZNF324, ZNF333, ZNF367, ZNF37A, ZNF384, ZNF398, ZNF408, ZNF416, ZNF417, ZNF45, ZNF473, ZNF496, ZNF497, ZNF518A, ZNF519, ZNF525, ZNF544, ZNF546, ZNF552, ZNF587B, ZNF595,
ZNF614, ZNF621, ZNF623, ZNF629, ZNF717, ZNF718, ZNF726, ZNF765, ZNF77, ZNF772, ZNF789, ZNF800, ZNF808, ZNF83, ZNF862, ZNF90, ZNF91, ZSWIM1, ZSWIM5

Targets supported by PAR-CLIP, qCLASH (9):
SFPQ CAST ITGAE RBCK1 IRAK1 RNF125 WDFY2 NOP58 RPL19

Targets supported by qCLASH (35):
- RPL11 (ribosomal protein L11)
- PLPP2 (phospholipid phosphatase 2)
- NHP2 (NHP2 ribonucleoprotein)
- UCK1 (uridine-cytidine kinase 1)
- SSU72 (SSU72 homolog, RNA polymerase II CTD phosphatase)
- SLC35D2 (solute carrier family 35 member D2)
- MT-ATP8 (mitochondrially encoded ATP synthase 8)
- PPP1R3G (protein phosphatase 1 regulatory subunit 3G)
- SPPL2B (signal peptide peptidase like 2B)
- MT-ND4L (mitochondrially encoded NADH 4L dehydrogenase)
- NIT2 (nitrilase family member 2)
- ITGB3 (integrin subunit beta 3)
- GPATCH3 (G-patch domain containing 3)
- AMACR (alpha-methylacyl-CoA racemase)
- RPL41 (ribosomal protein L41)
- FBXL18 (F-box and leucine rich repeat protein 18)
- RPL36A (ribosomal protein L36a)
- PRDX3 (peroxiredoxin 3)
- SUMF1 (sulfatase modifying factor 1)
- MAU2 (MAU2 sister chromatid cohesion factor)
- SEC14L2 (SEC14 like lipid binding 2)
- GCSH (glycine cleavage system protein H)
- SAFB (scaffold attachment factor B)
- DYNLT1 (dynein light chain Tctex-type 1)
- RNF43 (ring finger protein 43)
- TBC1D2B (TBC1 domain family member 2B)
- H4C3 (H4 clustered histone 3)
- PRRC2A (proline rich coiled-coil 2A)
- AP1S1 (adaptor related protein complex 1 subunit sigma 1)
- ENSG00000286905
- UBE2H (ubiquitin conjugating enzyme E2 H)
- IBA57 (iron-sulfur cluster assembly factor IBA57)
- FOS (Fos proto-oncogene, AP-1 transcription factor subunit)
- SELENOS (selenoprotein S)
- PLEKHO2 (pleckstrin homology domain containing O2)
